RNF6
Homo sapiens, miEAA, miRTarBase mature

microRNAs (40):
- hsa-miR-448
- hsa-miR-802
- hsa-miR-192-5p
- hsa-miR-3606-3p
- hsa-miR-190a-3p
- hsa-miR-4262
- hsa-miR-302c-5p
- hsa-miR-543
- hsa-miR-4728-3p
- hsa-miR-569
- hsa-miR-5697
- hsa-miR-513c-3p
- hsa-miR-26a-5p
- hsa-miR-215-5p
- hsa-miR-181d-5p
- hsa-miR-3143
- hsa-miR-21-5p
- hsa-miR-1297
- hsa-miR-4465
- hsa-miR-5579-5p
- hsa-miR-26b-5p
- hsa-miR-5590-5p
- hsa-miR-181b-5p
- hsa-miR-1227-3p
- hsa-miR-498-5p
- hsa-miR-5011-5p
- hsa-miR-548p
- hsa-miR-513a-3p
- hsa-miR-4803
- hsa-miR-181a-5p
- hsa-miR-136-5p
- hsa-miR-590-5p
- hsa-miR-16-1-3p
- hsa-miR-186-5p
- hsa-miR-3157-5p
- hsa-miR-181c-5p
- hsa-miR-4691-3p
- hsa-miR-296-3p
- hsa-miR-550b-2-5p
- hsa-miR-548at-5p
